KEGG_ALDOSTERONE_REGULATED_SODIUM_REABSORPTION
Homo sapiens, MSigDB 2026.2.Hs, KEGG legacy pathways

Aldosterone-regulated sodium reabsorption. Sodium transport across the tight epithelia of Na+ reabsorbing tissues such as the distal part of the kidney nephron and colon is the major factor determining total-body Na+ levels, and thus, long-term blood pressure. Aldosterone plays a major role in sodium and potassium metabolism by binding to epithelial mineralocorticoid receptors (MR) in the renal collecting duct cells localized in the distal nephron, promoting sodium resorption and potassium excretion. Aldosterone enters a target cell and binds MR, which translocates into the nucleus and regulates gene transcription. Activation of MR leads to increased expression of Sgk-1, which phosphorylates Nedd4-2, an ubiquitin-ligase which targets ENAC to proteosomal degradation. Phosphorylated Nedd4-2 dissociates from ENAC, increasing its apical membrane abundance. Activation of MR also leads to increased expression of Na+/K+-ATPase, thus causing a net increase in sodium uptake from the renal filtrate. The specificity of MR for aldosterone is provided by 11beta-HSD2 by the rapid conversion of cortisol to cortisone in renal cortical collecting duct cells. Recently, besides genomic effects mediated by activated MR, rapid aldosterone actions that are independent of translation and transcription have been documented.

Exact source: hsa04960

Members (42):
- FXYD2 (FXYD domain containing ion transport regulator 2)
- HSD11B2 (hydroxysteroid 11-beta dehydrogenase 2)
- MAPK1 (mitogen-activated protein kinase 1)
- IRS4 (insulin receptor substrate 4)
- SCNN1G (sodium channel epithelial 1 subunit gamma)
- ATP1B2 (ATPase Na+/K+ transporting subunit beta 2)
- PIK3CB (phosphatidylinositol-4,5-bisphosphate 3-kinase catalytic subunit beta)
- PIK3CD (phosphatidylinositol-4,5-bisphosphate 3-kinase catalytic subunit delta)
- PIK3CA (phosphatidylinositol-4,5-bisphosphate 3-kinase catalytic subunit alpha)
- PIK3R1 (phosphoinositide-3-kinase regulatory subunit 1)
- IGF1 (insulin like growth factor 1)
- ATP1A3 (ATPase Na+/K+ transporting subunit alpha 3)
- ATP1B4 (ATPase Na+/K+ transporting family member beta 4)
- SFN (stratifin)
- KRAS (KRas proto-oncogene, GTPase)
- PIK3R5 (phosphoinositide-3-kinase regulatory subunit 5)
- ATP1A1 (ATPase Na+/K+ transporting subunit alpha 1)
- ATP1A4 (ATPase Na+/K+ transporting subunit alpha 4)
- SCNN1A (sodium channel epithelial 1 subunit alpha)
- NR3C2 (nuclear receptor subfamily 3 group C member 2)
- SCNN1B (sodium channel epithelial 1 subunit beta)
- SGK1 (serum/glucocorticoid regulated kinase 1)
- PIK3CG (phosphatidylinositol-4,5-bisphosphate 3-kinase catalytic subunit gamma)
- PRKCG (protein kinase C gamma)
- IRS2 (insulin receptor substrate 2)
- ATP1B3 (ATPase Na+/K+ transporting subunit beta 3)
- ATP1B1 (ATPase Na+/K+ transporting subunit beta 1)
- IRS1 (insulin receptor substrate 1)
- PIK3R2 (phosphoinositide-3-kinase regulatory subunit 2)
- FXYD4 (FXYD domain containing ion transport regulator 4)
- PDPK1 (3-phosphoinositide dependent protein kinase 1)
- PIK3R3 (phosphoinositide-3-kinase regulatory subunit 3)
- MAPK3 (mitogen-activated protein kinase 3)
- INS (insulin)
- PRKCA (protein kinase C alpha)
- ATP1A2 (ATPase Na+/K+ transporting subunit alpha 2)
- HSD11B1 (hydroxysteroid 11-beta dehydrogenase 1)
- PRKCB (protein kinase C beta)
- NHERF2 (NHERF family PDZ scaffold protein 2)
- NEDD4L (NEDD4 like E3 ubiquitin protein ligase)
- INSR (insulin receptor)
- KCNJ1 (potassium inwardly rectifying channel subfamily J member 1)
